GO term: protein localization to astral microtubule
Species: Mus musculus
Database: Gene Ontology annotations
Description: A process in which a protein is transported to, or maintained in, a location within an astral microtubule.
Identifier: GO:1902888
Synonyms: protein localisation in astral microtubule; protein localisation to astral microtubule; protein localization in astral microtubule
Parent terms: is a protein localization to spindle microtubule; is a protein localization to cytoplasmic microtubule
Aspect: biological process
Evidence codes: IEA electronic annotation; ISO sequence orthology; ISS sequence or structural similarity

Genes annotated directly (1):
- Mapre1 (microtubule-associated protein, RP/EB family, member 1): involved in, ISS; IEA; ISO
